Transcription factor: ZNF300 (zinc finger protein 300)
Species: Homo sapiens
Database: ChEA3 tissue library, prostate
Content: genes co-expressed with the factor in samples of this tissue

Co-expressed genes (300):
ENOPH1, GTF2H2, GTF2H2C, HARS2, TRMT10A, SMN2, PCYOX1L, MACROH2A1, C5orf15, STEAP1, NARS1, FECH, ETFA, PDHX, PGM2, ERI2, KDM6A, MBLAC2, GRSF1, CYP2C18, PRKACB, GRK1, DLD, GTF2H2B, MRFAP1L1,
DCP2, SEPTIN3, TBCA, ZNF879, RP11-555K2.2, MAGEF1, CBS, MCCC1, HSPE1, VDAC1, RAD17, BEX2, ALOX15, MRPS27, UFL1, RPL22L1, BBS7, TIGD2, CSAG3, CFAP97, PTCD2, ZNG1E, MAGEA2B, TRUB1, FBXL17,
PRMT9, SSX2IP, GAGE12F, GAGE12G, NME5, FIGNL1, CLDN12, ATP4B, NACA, CAAP1, MRPL32, PRKD1, WDR88, FRG1GP, CNOT6, PSMD6, GFM2, NUDT12, GHITM, STXBP5L, ZNF138, NDUFB4, AGGF1, XPOT, C5orf24,
PAICS, MAPK6, LIMCH1, RCN2, NCAM2, GGCT, RCHY1, PLPP6, ZNF287, PLEKHB1, HDAC2, EPB41L4B, TIGD6, AGK, GTPBP10, MICU3, MIS12, LRRC8D, CSAG1, TCP1, SSBP1, CTBP2P2, ASNSP1, THNSL1, UBA3,
FAM114A2, C9orf43, SS18L1, TRIM23, CBX3, FAM162A, TRMT10C, CYP2C19, ZNF232, MAGEA3, RUVBL1, RABL3, RP11-341B24.3, RNF6, GFM1, FANCF, RASSF3, SYCE3, SMU1, LARP1, MAGEA2, GTF3C6, ELMOD2, SCOC, E2F3,
SERF1B, HSPD1, HSD17B4, MORF4L2, SEPSECS, UQCRC2, CDS1, PMS2, HTR2C, HBS1L, STRBP, GDF9, FAM218A, ZDHHC23, MAGEA6, YWHAG, SSB, OCIAD1, TAF9, GTF2A1, AC133551.1, PNMA3, MLH1, MRPL1, HSF2,
FRG1DP, HNRNPA1P16, MRPS35, CNOT7, MRFAP1, DCTN6, MTCH2, GNG5, GAGE2A, HARS1, ZBED8, TCAIM, PDCD5, SUCLG2, PPP3CA, REEP5, BTF3, NADK2, VAMP7, FAR1, NOLC1, CKMT1A, MRPL3, PNMA6A, ST13,
NCBP2, ZNF239, MTX3, AIFM1, SMARCE1, PLAA, HSD11B2, COPS3, GDI2, SMKR1, POLR2B, FBXO28, WSB2, DHFR, G3BP2, PSMA4, DCTN4, MME, DNAJC19, TLE6, FAIM, MIER3, NVL, CLGN, RARS1,
NPM1, DLG3, FAN1, ZBTB33, FYRD1, PDHB, NALF2, ANAPC13, PIK3R4, NUDT16L2P, PUS3, YTHDC2, NECAP1, GAGE2E, TTLL6, CKMT1B, HPF1, UMPS, MAK16, VPS37A, GAGE13, CYCS, EIF2A, RP11-496I2.5, ABCD1,
PPAT, RPL26L1, CDC23, SNX18P23, ATPAF2, MAGEA10, ACY1, GUSBP9, LARS2, CDC37L1, GPAM, MAGEA12, CCNG1, TP53TG3F, PCCB, PANK3, MTND4P20, PEX12, CTAGE15, CAPRIN1, ARFIP1, AP1AR, NETO1, TBL1XR1, YTHDF2,
IFT74, ST3GAL1, SMIM15, MRPS9, LEO1, AIMP2, CCDC78, PFKM, SOX8, LYPD8, ACAT1, SEPHS1, CENPU, TIMM17A, CEP70, NLRP2, ENDOD1, PACSIN1, EIF4EBP3, PPID, CNOT8, ATP5F1C, OXSM, PANX3, PLGRKT,
CCDC126, CMAS, ABHD10, ZNF770, RMND5A, ZNF132, ZNF582, MFN1, ZSCAN16, AC011290.5, ARHGEF26, RBM15B, CYB5A, RPL29, CNDP2, USP46, PHGDH, ZNF300P1, C1QBP, POLR3F, RAB3A, KBTBD7, SERBP1, TRAPPC13, DDX21
